Phenotype: Scleral staphyloma
Species: Homo sapiens
Database: Human Phenotype Ontology gene annotations
Description: A staphyloma is a localized defect in the eye wall with protrusion of uveal tissue due to alterations in scleral thickness and structure.
Identifier: HP:0030854
Synonyms: Staphyloma
Parent terms: is a Abnormal sclera morphology
Child terms with annotated genes: Posterior staphyloma (9)

Genes with this phenotype in their diseases (3):
- VPS4A (vacuolar protein sorting 4 homolog A): cerebellar hypoplasia-intellectual disability-congenital microcephaly-dystonia-anemia-growth retardation syndrome (OMIM:619273, 1/3)
- HYAL2 (hyaluronidase 2): Muggenthaler-Chowdhury-Chioza syndrome (OMIM:621063, 2/2)
- PAX2 (paired box 2): renal coloboma syndrome (OMIM:120330, 1/4)

Further genes annotated to more specific terms (9):
ARL2, BEST1, CFAP410, FEM1B, HADHA, IMPG2, MC1R, OCA2, PIGT
